# metalloendopeptidase activity involved in amyloid precursor protein catabolic process

Organism: Mus musculus
Source: Gene Ontology annotations
Aspect: molecular function
Evidence codes: ISO sequence orthology

Any metalloendopeptidase activity that is involved in amyloid precursor protein catabolic process.

Genes annotated directly: enables, ISO (4):
Adam10, Adam17, Adam19, Adam9

Identifier: GO:1902945
Synonyms: metalloendopeptidase activity involved in amyloid precursor protein breakdown; metalloendopeptidase activity involved in amyloid precursor protein catabolism; metalloendopeptidase activity involved in amyloid precursor protein degradation; metalloendopeptidase activity involved in APP catabolic process; metalloendopeptidase activity involved in APP catabolism
Parent terms: is a metalloendopeptidase activity
